Organism: Homo sapiens
Source: Human Phenotype Ontology gene annotations

Genes with this phenotype in their diseases (10):
- DSE (dermatan sulfate epimerase): Musculocontractural Ehlers-Danlos syndrome (ORPHA:2953, very rare)
- NSD2 (nuclear receptor binding SET domain protein 2): Wolf-Hirschhorn syndrome (OMIM:194190)
- FGFRL1 (fibroblast growth factor receptor like 1): Wolf-Hirschhorn syndrome (OMIM:194190)
- WNT4 (Wnt family member 4): SERKAL syndrome (ORPHA:139466, frequent)
- KAT6B (lysine acetyltransferase 6B): genitopatellar syndrome (OMIM:606170, 2/19)
- WHCR (Wolf-Hirschhorn syndrome): Wolf-Hirschhorn syndrome (OMIM:194190)
- CHST14 (carbohydrate sulfotransferase 14): Musculocontractural Ehlers-Danlos syndrome (ORPHA:2953, very rare)
- CPLX1 (complexin 1): Wolf-Hirschhorn syndrome (OMIM:194190)
- LETM1 (leucine zipper and EF-hand containing transmembrane protein 1): Wolf-Hirschhorn syndrome (OMIM:194190)
- CTBP1 (C-terminal binding protein 1): Wolf-Hirschhorn syndrome (OMIM:194190)

Phenotype: Malrotation of small bowel
A deviation from the normal rotation of the midgut during embryologic development with mislocalization of the small bowel.
Identifier: HP:0004794
Synonyms: Malrotation of the small intestine
Parent terms: is a Abnormal small intestine morphology; is a Intestinal malrotation
